GO term: cell cycle checkpoint signaling
Species: Candidozyma auris
Database: Gene Ontology annotations
Description: A signaling process that controls cell cycle progression by monitoring the integrity of specific cell cycle events. A cell cycle checkpoint begins with detection of deficiencies or defects and ends with signal transduction.
Identifier: GO:0000075
Synonyms: cell cycle checkpoint; signal transduction involved in cell cycle checkpoint; signal transduction involved in G2/M transition checkpoint
Parent terms: is a intracellular signal transduction; is a negative regulation of cell cycle phase transition
Child terms with annotated genes: mitotic cell cycle checkpoint signaling (26); DNA integrity checkpoint signaling (20); spindle checkpoint signaling (4); meiotic cell cycle checkpoint signaling (3)
Aspect: biological process
Evidence codes: IEA electronic annotation

Genes annotated directly (1):
- CJI97_004409: acts upstream of or within, IEA

Further genes annotated to more specific terms (29):
- B9J08_004954
- B9J08_005136
- B9J08_000074
- B9J08_004578
- B9J08_002497
- B9J08_001075
- B9J08_005144
- B9J08_001647
- B9J08_005013
- B9J08_003937
- CJI97_003175
- B9J08_004166
- B9J08_002322
- B9J08_000404
- B9J08_001868
- MEC1 (protein kinase MEC1)
- CJI97_002048
- B9J08_005411
- B9J08_003589
- B9J08_001348
- MEC3 (Mec3p)
- B9J08_005412
- B9J08_005249
- CJI97_000412
- B9J08_000412
- B9J08_002829
- B9J08_005418
- B9J08_004596
- B9J08_004262
